Organism: Drosophila melanogaster
Source: FlyEnrichr library Anatomy GeneRIF
Set type: genes linked to the term through PubMed papers that mention both

Genes (28):
- aPKC (atypical protein kinase C)
- ave (aveugle)
- BEAF-32 (Boundary element-associated factor of 32kD)
- bnl (branchless)
- btl (breathless)
- cnk (connector enhancer of ksr)
- cnn (centrosomin)
- dlg1 (discs large 1)
- E2f1 (E2F transcription factor 1)
- Fancm (Fanconi anemia group M helicase)
- foxo (forkhead box, sub-group O)
- gl (glass)
- grk (gurken)
- gukh (GUK-holder)
- Khc (Kinesin heavy chain)
- kug (kugelei)
- mira (miranda)
- Mlc-c (Myosin light chain cytoplasmic)
- msps (mini spindles)
- oc (ocelliless)
- pav (pavarotti)
- polo (polo)
- SAK (Sak kinase)
- salm (spalt major)
- Toll-6 (Toll-6)
- toy (twin of eyeless)
- Ubx (Ultrabithorax)
- vas (vasa)

Gene set: developing embryonic structure
